Compound: rotenone
Species: Homo sapiens
Database: DSigDB
Evidence: ChEMBL activity

Targets (9):
- CFL1 (cofilin 1)
- MTOR (mechanistic target of rapamycin kinase): Potency 58.5 nM; Potency 46.5 nM
- CDK1 (cyclin dependent kinase 1)
- TP53 (tumor protein p53)
- CBX1 (chromobox 1): Potency 35481.3 nM
- GMNN (geminin DNA replication inhibitor): Potency 1412.5 nM; Potency 1065.9 nM; Potency 754.6 nM; Potency 920.0 nM
- CYP2C19 (cytochrome P450 family 2 subfamily C member 19): Potency 1000.0 nM
- JUN (Jun proto-oncogene, AP-1 transcription factor subunit)
- CYP3A4 (cytochrome P450 family 3 subfamily A member 4): Potency 15848.9 nM
